Organism: Rattus norvegicus
Source: Alliance of Genome Resources disease annotations
Evidence codes: IEA electronic annotation

Associated genes (1):
- Kctd1 (potassium channel tetramerization domain containing 1): implicated via orthology, IEA based on KCTD1 (Hsa)

Disease: dental radicular dysplasia
A mouth disease characterized by taurodontism, unseparated roots, long roots, tooth agenesis, torus palatinus, and torus mandibularis that has material basis in heterozygous mutation in the KCTD1 gene on chromosome 18q11.
Identifier: DOID:0070724
Synonyms: DNRD
Parent terms: is a autosomal dominant disease; is a mouth disease
